Organism: Homo sapiens
Source: Enrichr library Rummagene transcription factors
Set type: gene sets mined from supplementary tables of open-access papers
Resource: https://rummagene.com/

Genes (47):
- PRKCQ (protein kinase C theta)
- PFKP (phosphofructokinase, platelet)
- LARP4B (La ribonucleoprotein 4B)
- CCDC3 (coiled-coil domain containing 3)
- GTPBP4 (GTP binding protein 4)
- USP6NL (USP6 N-terminal like)
- ADARB2 (adenosine deaminase RNA specific B2 (inactive))
- PROSER2 (proline and serine rich 2)
- DIP2C (DIP2 acetate--CoA ligase C (putative))
- CALML5 (calmodulin like 5)
- NUDT5 (nudix hydrolase 5)
- AKR1C1 (aldo-keto reductase family 1 member C1)
- AKR1E2 (aldo-keto reductase family 1 member E2)
- ANKRD16 (ankyrin repeat domain 16)
- CELF2 (CUGBP Elav-like family member 2)
- GDI2 (GDP dissociation inhibitor 2)
- KLF6 (KLF transcription factor 6)
- CALML3 (calmodulin like 3)
- ITIH5 (inter-alpha-trypsin inhibitor heavy chain 5)
- AKR1C3 (aldo-keto reductase family 1 member C3)
- CAMK1D (calcium/calmodulin dependent protein kinase ID)
- ECHDC3 (enoyl-CoA hydratase domain containing 3)
- ASB13 (ankyrin repeat and SOCS box containing 13)
- PITRM1 (pitrilysin metallopeptidase 1)
- TAF3 (TATA-box binding protein associated factor 3)
- CDC123 (cell division cycle 123)
- TASOR2 (transcription activation suppressor family member 2)
- GATA3 (GATA binding protein 3)
- AKR1C2 (aldo-keto reductase family 1 member C2)
- PFKFB3 (6-phosphofructo-2-kinase/fructose-2,6-biphosphatase 3)
- ATP5F1C (ATP synthase F1 subunit gamma)
- ITIH2 (inter-alpha-trypsin inhibitor heavy chain 2)
- RBM17 (RNA binding motif protein 17)
- IL2RA (interleukin 2 receptor subunit alpha)
- AKR1C4 (aldo-keto reductase family 1 member C4)
- DHTKD1 (dehydrogenase E1 and transketolase domain containing 1)
- NET1 (neuroepithelial cell transforming 1)
- WDR37 (WD repeat domain 37)
- SEC61A2 (SEC61 translocon subunit alpha 2)
- FBH1 (F-box DNA helicase 1)
- KIN (Kin17 DNA and RNA binding protein)
- TUBAL3 (tubulin alpha like 3)
- SFMBT2 (Scm like with four mbt domains 2)
- ZMYND11 (zinc finger MYND-type containing 11)
- UCN3 (urocortin 3)
- IL15RA (interleukin 15 receptor subunit alpha)
- UPF2 (UPF2 regulator of nonsense mediated mRNA decay)

Gene list: PMC8046804-41467 2021 22478 MOESM11 ESM.xlsx-Amp AA-TCGA-Unnamed 17 TEAD1
Study: PMC8046804
